SLC5A6 (Homo sapiens): relations recorded in MSigDB transcription factor motif sets

SLC5A6 has its expression controlled by SP1; ZEB1.